Organism: Mus musculus
Source: Enrichr library MGI Mammalian Phenotype 2017
Set type: genes associated with a phenotype

Genes (39):
- Recql (RecQ protein-like)
- Fus (fused in sarcoma)
- Mbd1 (methyl-CpG binding domain protein 1)
- Plk1 (polo like kinase 1)
- Mad2l1 (MAD2 mitotic arrest deficient-like 1)
- Gadd45a (growth arrest and DNA-damage-inducible 45 alpha)
- Apc (APC, WNT signaling pathway regulator)
- Sgo1 (shugoshin 1)
- Hormad1 (HORMA domain containing 1)
- Lmna (lamin A)
- Bub1 (BUB1, mitotic checkpoint serine/threonine kinase)
- Cdc20 (cell division cycle 20)
- Trp53bp1 (transformation related protein 53 binding protein 1)
- Fen1 (flap structure specific endonuclease 1)
- Cdc25a (cell division cycle 25A)
- Nek7 (NIMA (never in mitosis gene a)-related expressed kinase 7)
- Bub1b (BUB1B, mitotic checkpoint serine/threonine kinase)
- Katnb1 (katanin p80 (WD40-containing) subunit B 1)
- Pds5b (PDS5 cohesin associated factor B)
- Sirt1 (sirtuin 1)
- Stag1 (STAG1 cohesin complex component)
- Oga (O-GlcNAcase)
- Rb1 (RB transcriptional corepressor 1)
- Atad5 (ATPase family, AAA domain containing 5)
- Dido1 (death inducer-obliterator 1)
- Top3b (topoisomerase (DNA) III beta)
- TP63
- Ranbp2 (RAN binding protein 2)
- Ercc1 (excision repair cross-complementing rodent repair deficiency, complementation group 1)
- Dot1l (DOT1 like histone lysine methyltransferase)
- Ddx11 (DEAD/H box helicase 11)
- Bub3 (BUB3 mitotic checkpoint protein)
- Aurka (aurora kinase A)
- Pelo (pelota mRNA surveillance and ribosome rescue factor)
- Ccp110 (centriolar coiled coil protein 110)
- Tert (telomerase reverse transcriptase)
- Rae1 (ribonucleic acid export 1)
- Sirt2 (sirtuin 2)
- Cenpa (centromere protein A)

Gene list: MP:0004024 aneuploidy
